Relations of Homo sapiens NPHS1 in curated interaction databases, through Pathway Commons

NPHS1 interacts with ADGRG2 (HPRD) [PMID 15174051]; ADRA1B (HPRD) [PMID 15174051]; AGA (HPRD) [PMID 15174051]; AHSG (HPRD) [PMID 15174051]; ALB (IntAct/BioGRID/HPRD) [PMID 15174051]; AMPD3 (HPRD) [PMID 15174051]; AP1M1 (HPRD) [PMID 15174051]; AP4E1 (HPRD) [PMID 15174051]; APOA1 (HPRD) [PMID 15174051]; APOA2 (HPRD) [PMID 15174051]; APOA4 (HPRD) [PMID 15174051]; APOC1 (HPRD) [PMID 15174051]; APOC2 (HPRD) [PMID 15174051]; APOC3 (HPRD) [PMID 15174051]; APOE (HPRD) [PMID 15174051]; ARRB2 (IntAct/DIP) [PMID 16968782]; ATM (HPRD) [PMID 15174051]; ATP12A (BioGRID) [PMID 33961781]; BBC3 (HPRD) [PMID 15174051]; CABLES1 (HPRD) [PMID 15174051]; CAMTA1 (HPRD) [PMID 15174051]; CANX (BioGRID) [PMID 24303155]; CASK (HPRD) [PMID 15331416]; CD2AP (BioGRID/HPRD) [PMID 10997929, 20457601]; CDC45 (HPRD) [PMID 15174051].
NPHS1 interacts with CDCP1 (HPRD) [PMID 15174051]; CEP44 (HPRD) [PMID 15174051]; CFB (HPRD) [PMID 15174051]; CFD (HPRD) [PMID 15174051]; CFH (HPRD) [PMID 15174051]; CHKB (HPRD) [PMID 15174051]; CLCA2 (HPRD) [PMID 15174051]; CNOT1 (HPRD) [PMID 15174051]; CRB1 (HPRD) [PMID 15174051]; CROT (HPRD) [PMID 15174051]; CST3 (HPRD) [PMID 15174051]; CTSL (HPRD) [PMID 15174051]; DCD (HPRD) [PMID 15174051]; DERL1 (HPRD) [PMID 15174051]; DGKG (HPRD) [PMID 15174051]; DICER1 (HPRD) [PMID 15174051]; DMD (HPRD) [PMID 15174051]; F2 (HPRD) [PMID 15174051]; F7 (HPRD) [PMID 15174051]; FGA (HPRD) [PMID 15174051]; FN1 (HPRD) [PMID 15174051]; FOXK2 (BioGRID) [PMID 33961781]; FYN (BioGRID/HPRD) [PMID 12668668, 12846735]; GABBR1 (HPRD) [PMID 15174051]; GARIN5B (HPRD) [PMID 15174051].
NPHS1 interacts with GCN1 (HPRD) [PMID 15174051]; GFAP (HPRD) [PMID 15174051]; GJC2 (HPRD) [PMID 15174051]; GRAP2 (HPRD) [PMID 15174051]; GSN (HPRD) [PMID 15174051]; HP (HPRD) [PMID 15174051]; HPX (HPRD) [PMID 15174051]; IGDCC4 (HPRD) [PMID 15174051]; IGHG1 (HPRD) [PMID 15174051]; IGKC (HPRD) [PMID 15174051]; IQGAP1 (IntAct/BioGRID/HPRD) [PMID 15634346, 22662192, 25652011]; ITGA2 (HPRD) [PMID 15174051]; ITGB5 (HPRD) [PMID 15174051]; ITIH1 (HPRD) [PMID 15174051]; JARID2 (HPRD) [PMID 15174051]; KCNMA1 (HPRD) [PMID 15174051]; KIAA1191 (BioGRID) [PMID 33961781]; KIRREL1 (BioGRID/HPRD) [PMID 12660326, 12865409]; KLK3 (HPRD) [PMID 15174051]; KRT1 (HPRD) [PMID 15174051]; KRT10 (HPRD) [PMID 15174051]; KRT13 (HPRD) [PMID 15174051]; KRT14 (HPRD) [PMID 15174051]; KRT16 (HPRD) [PMID 15174051]; KRT5 (HPRD) [PMID 15174051].
NPHS1 interacts with KRT6A (HPRD) [PMID 15174051]; KRT6B (HPRD) [PMID 15174051]; KRT9 (HPRD) [PMID 15174051]; LAT (HPRD) [PMID 15174051]; LDB3 (HPRD) [PMID 15174051]; LYN (HPRD) [PMID 12846735]; MACO1 (BioGRID) [PMID 33961781]; MCRS1 (BioGRID) [PMID 33961781]; MIA2 (HPRD) [PMID 15174051]; MYL4 (HPRD) [PMID 15174051]; NCK1 (IntAct/HPRD) [PMID 16525419]; NCK2 (IntAct/HPRD) [PMID 16525419]; NCOA3 (HPRD) [PMID 15174051]; NLRC4 (HPRD) [PMID 15174051]; NPHS2 (BioGRID/HPRD) [PMID 11733557]; OBSL1 (HPRD) [PMID 15174051]; OR2T6 (HPRD) [PMID 15174051]; OR3A2 (HPRD) [PMID 15174051]; OR8D2 (HPRD) [PMID 15174051]; PALB2 (HPRD) [PMID 15174051]; PCDH1 (HPRD) [PMID 15174051]; PCED1B (HPRD) [PMID 15174051]; PDE4B (HPRD) [PMID 15174051]; PDZRN4 (HPRD) [PMID 15174051]; PEG3 (HPRD) [PMID 15174051].
NPHS1 interacts with PF4V1 (HPRD) [PMID 15174051]; PLA2G4F (HPRD) [PMID 15174051]; PLAG1 (HPRD) [PMID 15174051]; POU6F2 (HPRD) [PMID 15174051]; PPBP (HPRD) [PMID 15174051]; PRG4 (HPRD) [PMID 15174051]; PRSS3 (HPRD) [PMID 15174051]; QTRT2 (HPRD) [PMID 15174051]; RANBP2 (HPRD) [PMID 15174051]; RANBP3 (HPRD) [PMID 15174051]; RESF1 (HPRD) [PMID 15174051]; RLF (HPRD) [PMID 15174051]; RYR2 (HPRD) [PMID 15174051]; SACS (HPRD) [PMID 15174051]; SCAF1 (HPRD) [PMID 15174051]; SCN5A (HPRD) [PMID 15174051]; SEC61B (HPRD) [PMID 15174051]; SEMA6C (HPRD) [PMID 15174051]; SERPING1 (HPRD) [PMID 15174051]; SETX (HPRD) [PMID 15174051]; SGO2 (HPRD) [PMID 15174051]; SH3BP5 (HPRD) [PMID 15174051]; SH3KBP1 (BioGRID) [PMID 20457601]; SLA2 (HPRD) [PMID 15174051]; SLC1A5 (HPRD) [PMID 15174051].
NPHS1 interacts with SLC25A13 (HPRD) [PMID 15174051]; SLC25A16 (BioGRID) [PMID 33961781]; SLC9A8 (HPRD) [PMID 15174051]; SORBS3 (HPRD) [PMID 15174051]; SPAST (HPRD) [PMID 15174051]; SPATA31A7 (HPRD) [PMID 15174051]; SRC (HPRD) [PMID 12846735]; ST13 (HPRD) [PMID 15174051]; ST7 (BioGRID) [PMID 33961781]; THRAP3 (HPRD) [PMID 15174051]; TIAM1 (HPRD) [PMID 15174051]; TLN2 (HPRD) [PMID 15174051]; TMEM115 (HPRD) [PMID 15174051]; TMTC4 (BioGRID) [PMID 33961781]; TRAPPC11 (HPRD) [PMID 15174051]; TSC22D1 (HPRD) [PMID 15174051]; TTN (HPRD) [PMID 15174051]; TTPAL (HPRD) [PMID 15174051]; TTR (HPRD) [PMID 15174051]; YES1 (BioGRID/HPRD) [PMID 12668668, 12846735]; ZNF232 (HPRD) [PMID 15174051]; ZNF292 (HPRD) [PMID 15174051].